Organism: Homo sapiens
Source: Enrichr library Rare Diseases AutoRIF Gene Lists
Set type: genes associated with a disease
Resource: https://amp.pharm.mssm.edu/geneshot/

Genes (124):
- ABCC6 (ATP binding cassette subfamily C member 6)
- ACE (angiotensin I converting enzyme)
- AFP (alpha fetoprotein)
- AGA (aspartylglucosaminidase)
- AGT (angiotensinogen)
- AGXT (alanine--glyoxylate aminotransferase)
- ALPL (alkaline phosphatase, biomineralization associated)
- AMMECR1 (AMMECR nuclear protein 1)
- ANXA2 (annexin A2)
- AQP2 (aquaporin 2)
- ATP6V0A4 (ATPase H+ transporting V0 subunit a4)
- ATP6V1B1 (ATPase H+ transporting V1 subunit B1)
- BAX (BCL2 associated X, apoptosis regulator)
- BCR (BCR activator of RhoGEF and GTPase)
- BID (BH3 interacting domain death agonist)
- BSND (barttin CLCNK type accessory subunit beta)
- C2 (complement C2)
- C3 (complement C3)
- C7 (complement C7)
- CA2 (carbonic anhydrase 2)
- CASP3 (caspase 3)
- CASR (calcium sensing receptor)
- CAST (calpastatin)
- CBS (cystathionine beta-synthase)
- CD4 (CD4 molecule)
- CD44 (CD44 molecule (IN blood group))
- CDKN2A (cyclin dependent kinase inhibitor 2A)
- CFTR (CF transmembrane conductance regulator)
- CIC (capicua transcriptional repressor)
- CLC (Charcot-Leyden crystal galectin)
- CLCN5 (Cl-/H+ antiporter 5)
- CLCNKB (chloride voltage-gated channel Kb)
- CLDN10 (claudin 10)
- CLDN16 (claudin 16)
- CLDN19 (claudin 19)
- CNNM2 (cyclin and CBS domain divalent metal cation transport mediator 2)
- CTNS (cystinosin, lysosomal cystine transporter)
- CYP24A1 (cytochrome P450 family 24 subfamily A member 1)
- CYP27B1 (cytochrome P450 family 27 subfamily B member 1)
- DCT (dopachrome tautomerase)
- EGF (epidermal growth factor)
- EGFR (epidermal growth factor receptor)
- ELN (elastin)
- ENPP1 (ectonucleotide pyrophosphatase/phosphodiesterase 1)
- EPCAM (epithelial cell adhesion molecule)
- FAM20A (FAM20A golgi associated secretory pathway pseudokinase)
- FAM20C (FAM20C golgi associated secretory pathway kinase)
- FES (FES proto-oncogene, tyrosine kinase)
- FGF23 (fibroblast growth factor 23)
- FH (fumarate hydratase)
- FXYD2 (FXYD domain containing ion transport regulator 2)
- GDNF (glial cell derived neurotrophic factor)
- GLA (galactosidase alpha)
- GRHPR (glyoxylate and hydroxypyruvate reductase)
- HIRA (histone cell cycle regulator)
- HNF1B (HNF1 homeobox B)
- HNF4A (hepatocyte nuclear factor 4 alpha)
- HOGA1 (4-hydroxy-2-oxoglutarate aldolase 1)
- HP (haptoglobin)
- HPR (haptoglobin-related protein)
- HPRT1 (hypoxanthine phosphoribosyltransferase 1)
- HSD11B2 (hydroxysteroid 11-beta dehydrogenase 2)
- IHH (Indian hedgehog signaling molecule)
- IL10 (interleukin 10)
- INSR (insulin receptor)
- KCNJ1 (potassium inwardly rectifying channel subfamily J member 1)
- KL (klotho)
- KY (kyphoscoliosis peptidase)
- MAL (mal, T cell differentiation protein (MAL blood group))
- MEN1 (menin 1)
- MPV17 (mitochondrial inner membrane protein MPV17)
- MSC (musculin)
- MTOR (mechanistic target of rapamycin kinase)
- NLRP3 (NLR family pyrin domain containing 3)
- NOD2 (nucleotide binding oligomerization domain containing 2)
- NUCLEOLIN (nucleolin multifunctional protein)
- OCRL (OCRL inositol polyphosphate-5-phosphatase)
- OSCAR (osteoclast associated Ig-like receptor)
- PAH (phenylalanine hydroxylase)
- PALM (paralemmin)
- PCBD1 (pterin-4 alpha-carbinolamine dehydratase 1)
- PDK1 (pyruvate dehydrogenase kinase 1)
- PHEX (phosphate regulating endopeptidase X-linked)
- PIGA (phosphatidylinositol glycan anchor biosynthesis class A)
- PIK3CB (phosphatidylinositol-4,5-bisphosphate 3-kinase catalytic subunit beta)
- PIK3R1 (phosphoinositide-3-kinase regulatory subunit 1)
- PIP (prolactin induced protein)
- PKD2 (polycystin 2, transient receptor potential cation channel)
- PKHD1 (PKHD1 ciliary IPT domain containing fibrocystin/polyductin)
- POLE (DNA polymerase epsilon, catalytic subunit)
- POMC (proopiomelanocortin)
- PTGS2 (prostaglandin-endoperoxide synthase 2)
- PTH (parathyroid hormone)
- PTS (6-pyruvoyltetrahydropterin synthase)
- REN (renin)
- RET (ret proto-oncogene)
- SAT1 (spermidine/spermine N1-acetyltransferase 1)
- SFN (stratifin)
- SLC12A1 (solute carrier family 12 member 1)
- SLC12A3 (solute carrier family 12 member 3)
- SLC17A2 (solute carrier family 17 member 2)
- SLC22A12 (solute carrier family 22 member 12)
- SLC26A1 (solute carrier family 26 member 1)
- SLC26A3 (solute carrier family 26 member 3)
- SLC34A1 (solute carrier family 34 member 1)
- SLC34A3 (solute carrier family 34 member 3)
- SLC4A1 (solute carrier family 4 member 1 (Diego blood group))
- SLC5A1 (solute carrier family 5 member 1)
- SLC7A7 (solute carrier family 7 member 7)
- SPP1 (secreted phosphoprotein 1)
- SRI (sorcin)
- STAR (steroidogenic acute regulatory protein)
- STRADA (STE20 related adaptor alpha)
- TF (transferrin)
- TJP1 (tight junction protein 1)
- TNF (tumor necrosis factor)
- TRPM6 (transient receptor potential cation channel subfamily M member 6)
- TRPM7 (transient receptor potential cation channel subfamily M member 7)
- TRPV5 (transient receptor potential cation channel subfamily V member 5)
- TRPV6 (transient receptor potential cation channel subfamily V member 6)
- UMOD (uromodulin)
- UOX (urate oxidase (pseudogene))
- VDR (vitamin D receptor)
- VIT (vitrin)

Gene list: Nephrocalcinosis
